Gene set: Human OPC L1-6 PDGFRA COL20A1
Species: Homo sapiens
Database: Enrichr library Allen Brain Atlas 10x scRNA 2021
Set type: marker genes of a cell type
Resource: https://portal.brain-map.org/

Up-regulated or higher (52):
- AFAP1L2 (actin filament associated protein 1 like 2)
- AGAP1 (ArfGAP with GTPase domain, ankyrin repeat and PH domain 1)
- BCAN (brevican)
- CACNG4 (calcium voltage-gated channel auxiliary subunit gamma 4)
- CCDC50 (coiled-coil domain containing 50)
- CHD7 (chromodomain helicase DNA binding protein 7)
- CHST11 (carbohydrate sulfotransferase 11)
- CNTN1 (contactin 1)
- COL9A1 (collagen type IX alpha 1 chain)
- CSPG5 (chondroitin sulfate proteoglycan 5)
- EPN2 (epsin 2)
- HIP1 (huntingtin interacting protein 1)
- HIP1R (huntingtin interacting protein 1 related)
- IL1RAP (interleukin 1 receptor accessory protein)
- IPO9-AS1 (IPO9 antisense RNA 1)
- KANK1 (KN motif and ankyrin repeat domains 1)
- KAT2B (lysine acetyltransferase 2B)
- KIF13A (kinesin family member 13A)
- LHFPL3 (LHFPL tetraspan subfamily member 3)
- LINC00673 (long independently transcribed non-coding RNA 673)
- LOC102725045
- LOC105377632
- LOC105378311 (uncharacterized LOC105378311)
- LRP4 (LDL receptor related protein 4)
- LRRK2 (leucine rich repeat kinase 2)
- LRRN1 (leucine rich repeat neuronal 1)
- MAP3K1 (mitogen-activated protein kinase kinase kinase 1)
- MEGF11 (multiple EGF like domains 11)
- MIR9-1HG (MIR9-1 host gene)
- MTSS2 (MTSS I-BAR domain containing 2)
- NAV1 (neuron navigator 1)
- NLGN3 (neuroligin 3)
- NOVA1 (NOVA alternative splicing regulator 1)
- NRCAM (neuronal cell adhesion molecule)
- OPHN1 (oligophrenin 1)
- PCDH15 (protocadherin related 15)
- PHLDA1 (pleckstrin homology like domain family A member 1)
- PHLPP1 (PH domain and leucine rich repeat protein phosphatase 1)
- PLAAT1 (phospholipase A and acyltransferase 1)
- PRRX1 (paired related homeobox 1)
- PTN (pleiotrophin)
- PTPRZ1 (protein tyrosine phosphatase receptor type Z1)
- SCD5 (stearoyl-CoA desaturase 5)
- SDC3 (syndecan 3)
- SPATA6 (spermatogenesis associated 6)
- SPRY4 (sprouty RTK signaling antagonist 4)
- STK32A (serine/threonine kinase 32A)
- TNK2 (tyrosine kinase non receptor 2)
- USP24 (ubiquitin specific peptidase 24)
- VCAN (versican)
- ZNF462 (zinc finger protein 462)
- ZNF521 (zinc finger protein 521)

Down-regulated or lower (1117):
ARMCX5-GPRASP2, SNAPC3, TTLL7, AHI1, RUFY2, MICU1, SNRNP70, GPR75-ASB3, DPY19L2, LUC7L3, DCTN4, EFR3A, HECTD1, EXT2, CIT, GRIN2B, OSBPL8, MEMO1, CACNB4, RNF13, RAF1, DENND1A, TRAPPC9, RAB28, PREPL,
RAB6A, TTLL5, SSH2, ABCA5, CNST, KLHDC1, RAPGEF1, DOK6, NRG2, TRPC1, MCF2L2, ELMOD1, UBE3C, BMPR2, CCDC171, SLC41A2, SIK2, MT-ATP6, UBN2, GLMN, LOC645513, KIF9-AS1, JMY, NRXN3, KHDRBS1,
CAMK2G, CLVS1, ELAVL4, GAPVD1, ATL1, R3HDM1, MTHFD1L, SLC38A6, FTH1, MALAT1, PRKAR1A, SLC30A9, ELOVL6, MAP1B, RALGAPA1, CYRIA, MAP3K2, RNF180, PPHLN1, RNR2, PGAP1, TMEM131, RNF111, SUN1, PAK1,
FAM185A, KLC1, GMDS, FAM193A, TASP1, ITSN2, CAPRIN1, IP6K1, UBAP2, PLPPR4, CACNA1C, SELENOF, EXT1, BRD10, SELENOW, TUSC3, BASP1, HNRNPDL, DDX10, NCOA6, CDK17, WDR7, ASCC3, PPP4R3B, SETD2,
JAZF1, PDE4DIP, CWC27, MAP2K4, CEP350, CHD2, RELCH, ME3, CPSF6, ZNF84, AOPEP, PSMD1, ARHGEF7, RAP1A, BEX3, NDUFAF2, STOX2, RAB3GAP2, HDAC9, LMBR1, ZC3H13, ZMYND11, SETX, SRPK2, LOC101928451,
TOM1L2, ZNF248, MYT1L, DNAJC6, ATXN7, MARK1, DDHD1, ZFX, APBA2, NEK1, ATXN2, FTL, NEXMIF, DCAF10, NDUFS1, NAA25, ANAPC10, PCSK1N, INSR, PPM1K, VWA8, HDX, PCNX4, PEX5L, CHCHD3,
CSPP1, COG5, ATP8A1, IQSEC1, RBM41, THY1, KIF21A, FAM13B, MAP3K7, RPRD1A, CNOT2, SLMAP, TTLL11, CERS6, MAPRE2, GNAO1, REPS2, ZNF33A, CRPPA, RNF38, SUB1, HCG17, KIF5C, SCN8A, SOS1,
GPALPP1, NR2F1-AS1, CALM1, VPS13A, MNAT1, SH3GLB1, KDM4C, PPP2R5C, ATP6V0A1, CLASP1, DENND4A, ATP2C1, SHPRH, ANKRD30BL, MIR570HG, CFDP1, CKB, HECTD4, VPS50, STRN3, MICAL3, ZFYVE9, SYT14, TMCC1, ABCC5,
MPDZ, TAF15, PRKAA2, LRFN5, LEMD3, MIR9-2HG, ATP9B, GALNT11, CCDC92, KALRN, BLTP1, RAB3GAP1, PCGF5, PRKCE, MYH10, FBXW4, BCAP29, RPAP2, RSRC1, BDP1, NSD3, XPO1, FBXL2, NMNAT2, PDE7A,
SPECC1, OCIAD1, PMS1, UHRF2, CDK13, MT-CO1, SRSF11, SCAPER, HOMER1, HACE1, TCAF1, LINC01278, LIMCH1, PPIG, RUSC2, HERC4, HSP90AB1, ATP13A3, ATP1A1, WDPCP, DYM, RSRP1, CDC27, AAK1, LARP1B,
BCAS3, LONRF2, TTC19, FNIP2, TSPAN5, EGFR, HNRNPU, TBCK, RTN3, GOLGA8B, HERC3, PRICKLE1, NT5C3A, SUGP2, RNMT, OXR1, LINC00632, PKN2, ADAM22, VPS13B, ARHGAP32, SFXN1, CLTC, SCG5, PLD3,
PPP1R12B, KCNQ3, DPYSL2, XRCC5, MTX2, TENM4, GFOD1, RASA2, TSC22D2, NSD1, PSMA1, CCDC91, RBBP4, DICER1, NFASC, THADA, ZNF148, ATOSA, MCPH1, PTPRS, MTCH2, CUL3, ZNF782, SPIN1, ATP11B,
LRRFIP2, SLC26A3, IMMP2L, GPR155, DIP2A, UBA3, CYLD, PTPRN2, CLSTN1, BCLAF1, MEF2A, SPAST, HNRNPH3, GOLGA4, ROCK2, TOP2B, FBXW11, ZDHHC20, FAM171B, PSPC1, TRAPPC8, CAPRIN2, SESN3, MFN1, MLLT10,
FBXW7, GNB1, MIPOL1, SLC38A9, TUT4, TARBP1, ZMYND8, PUM1, PAN3, TTC7B, DYNC1I1, RHOT1, KMT2A, RPL15, STAU2, VPS13C, ATRN, ZYG11B, MEF2C-AS1, XRN2, JAKMIP2, SSR1, ENOX1, ARIH1, ATL2,
CMIP, SYT11, AIG1, TBC1D19, NDFIP1, AHCTF1, SMG1, VPS53, AK5, GRIP1, CTDSPL, CPLANE1, BTBD7, MTMR7, LONP2, DNAJB14, MORF4L2, TBC1D22A, ANKRD13C, GOLGB1, LINC00342, MPRIP, ARHGAP5, RCAN2, GNAS,
PHF20L1, LOC102724356, ADAM23, SORBS2, PRRC2C, GPR137C, OAZ1, PER3, DTD1, THRAP3, PRPF40A, HELZ, ATP6V1H, CANX, SRGAP3, PCMTD1, SLC4A10, TAOK1, EGLN1, SLC38A1, AKAP11, NKTR, SYT16, HLTF, YWHAE,
NUCKS1, MON2, GNAI1, APBA1, ARL6IP1, SHOC2, DGCR2, DYNC2H1, EIF4A2, MAGED1, INPP5F, FRMD4A, APOO, SLC36A4, TAF1, TLN2, MEF2C, ICA1L, GABBR1, TERF1, DIP2B, MRPS6, SRSF7, OGA, TULP4,
SLC20A2, NSMAF, MIGA1, POGZ, CNOT6L, RAP1GDS1, TPST1, SRSF5, XPA, SLC12A2, MBTPS1, PLCL2, SMG6, FAR1, GLRB, ANKRD11, OGT, COG6, EYA3, DIS3L2, RUFY3, KATNBL1, MSH3, RANBP17, LOC100506990,
ANAPC5, AMPH, RAB7A, LCLAT1, TTBK2, PSMA3-AS1, HACD3, EP400, CACNB2, PSME4, UQCRC2, GLS, SETBP1, RABGAP1, PLEKHA5, RNF216, APC, SYNJ1, PDS5B, EXOC2, NOL10, FAIM2, DCUN1D4, XPR1, CSNK2A1,
SCMH1, RBM6, TMOD2, CAND1, LRCH1, YWHAZ, VTI1A, PLPP1, SPAG16, SAMD12, CDC16, UBE2D3, COPA, ANKS1A, ACTB, PDS5A, VAMP2, LRRC37A2, PDE12, ABI2, VMP1, MAST2, MGST3, FBN1, NAA35,
ZNF138, TSC22D1, HEATR5B, R3HDM2, CAB39, COMMD1, PHC3, PTPN4, POU2F1, PPFIA1, KCTD3, CERT1, RIF1, PIAS1, ARHGEF9, BMERB1, WASF3, SARAF, ZDHHC17, NPTN, SNX13, NEMF, LANCL1, HTT, PCNX2,
OTUD7A, ATF6, PSIP1, KSR2, PIK3C2A, CEP170, MLH3, GABRB3, ITM2B, TNPO1, SKP1, SCP2, PAK3, CAMK1D, MT-CYB, SLC22A17, ZNF483, BTBD9, LOC642776, CALM2, NR2C2, HS2ST1, EPHA5, XPO7, SNAP91,
NSUN6, FNBP1L, AP3S1, LRPPRC, SKIC3, ATP6V1A, RIC1, CEP192, RABGEF1, SH3YL1, GRK3, PLXNA4, PTPRA, UBR2, LRRC28, PI4KA, ANKRD12, LRRC49, MACO1, SUMF1, IBTK, CLCN3, TMEM117, ATP8A2, ANO10,
KTN1, SPTAN1, EWSR1, TCERG1, TRIM44, STRN, MBNL1, MRTFA, GOLM2, CRBN, ANKRD26, CNNM2, RAPGEF6, TTC21B, UBA6, FTO, WNK1, PHACTR1, GLG1, APPL1, FNIP1, ST3GAL3, FUT9, SLC25A36, SCAF8,
CHPT1, CTDSPL2, ETNK1, ATP2B2, SCFD1, MTDH, DYNC1H1, LINC00486, SEC22A, PJA2, MAPK1, FUT8, TTC17, UBR5, TBCA, FOXO3, IREB2, DMXL1, INPP4B, BTBD10, ARFGEF3, HNRNPA2B1, SUZ12P1, DDX1, KLHL42,
MOSMO, ARID5B, KRIT1, KLHL24, DOCK7, ASH1L, RARS2, NME7, CDK12, ZNF451, WDR17, TMEFF2, MAST4, FRYL, CRTC3, VPS13D, AFF3, AGPS, NPEPPS, QSER1, PRKCB, USP49, UBE2W, DENND1B, PSMD14,
NRSN1, SENP5, KPNA4, PUM2, UBE2K, HUWE1, NT5C2, SUPT3H, UBXN4, HDAC8, RB1CC1, TP53BP1, FAM169A, AGBL4, PTCD3, OSBPL1A, IRAK1BP1, ATP1B3, FRS2, MIR29B2CHG, ANO5, RLF, BRAF, LOC105377866, UBE3A,
LOC105379251, LPGAT1, TTC14, APPBP2, DHX9, ARL15, OLA1, ATF2, UBAC2, MYRIP, ACSL4, HERC2, FOCAD, USP48, DLGAP4, ELL2, ZRANB2, PPP3CB, RGS7BP, LARP4B, SOS2, SYN2, CSTPP1, PHF3, MAP3K13,
LOC100133091, LOC105372733, SMARCA2, TYW1, WDR70, GAPDH, PAK5, CDKL5, HMGN3, CCNI, HLCS, CEP57, ANKH, USP15, HECTD2, TRAPPC12, TRIM33, KIAA1328, NR6A1, CACNA1D, AP2B1, YME1L1, ARMH3, PRNP, CHORDC1,
HDGFL3, ORC4, CUL1, ZBTB38, USP47, ATRX, EXOC5, PCLO, REPS1, ESYT2, SLC16A7, CPEB3, CELF1, SCLT1, TRAK2, ARL6IP5, KPNA3, DZIP3, DDX6, YLPM1, FNBP1, CD47, NSF, SLC23A2, SIPA1L1,
ITSN1, SPIDR, BRWD1, XPO4, RNF157, CSTF3, ABR, KMT5B, DCAF5, ANKRD36, GAD1, DYRK1A, LCOR, NUP160, MAN1A2, PPM1A, HIVEP3, FMN2, FUBP1, DYNLL1, SRSF2, AFTPH, SNX14, LOC101927451, RBM39,
NIPBL, ATAD1, HOOK3, FAM222B, SERINC1, EPB41L5, ATXN7L1, NRXN2, ZNF385D, PAPOLA, MPHOSPH8, SLC22A23, SPCS2, RBM5, UVRAG, PPP1CB, COP1, OXCT1, TM9SF3, PPP3R1, NCOR1, CCNC, PCNX1, PEX3, NBAS,
SESTD1, LRRFIP1, PIAS2, DTNB, PDXDC1, TRPM7, YAF2, EHMT1, ZNF609, DOP1A, ATCAY, PKM, RBM25, FOXJ3, PTEN, MCCC1, VPS8, ASXL1, DAAM1, SLC25A46, ULK4, ERO1B, SYT1, UBXN2B, SSBP2,
SCAMP1, SEC24B, AP1G1, CSDE1, TOGARAM1, USP33, RNF24, CHM, MATR3, LRRC37A3, ARB2A, PICALM, HIVEP2, DZIP1, AUTS2, MAPT, PPP6R3, RABEP1, CTIF, HERC1, ANKRD36C, DIDO1, HNRNPA3, SORBS1, KPNA1,
MDH1, RAB11FIP3, ANKIB1, AGTPBP1, AGPAT4, MICU3, PHTF2, DNM1L, RANBP2, PPP6R2, WAC, CNOT1, ZNF780B, NSMCE2, PIBF1, ARL8B, RALGAPB, SMCHD1, SDCCAG8, MT-CO3, ACIN1, URI1, DHX36, ITFG1, UBR4,
CLEC16A, SLC25A12, SNX2, NDUFS4, USP9X, FAAH2, XRN1, MRTFB, ARHGEF11, KIFAP3, ADAM10, SCAI, PAM, KHDRBS2, OSBPL9, AVL9, KLHDC10, SNAP25, VEZT, KIF3A, CDK8, ATR, SERGEF, ACACA, C2CD5,
RASAL2, CYFIP2, CCDC82, MAP4, DNAAF9, LOC105379072, STXBP1, GIGYF2, CDC42SE2, KPNA5, RPS6KC1, TMED10, INO80D, EDEM3, CDKAL1, DIPK1A, UBE2B, ESF1, CBX5, TAB2, FBXO11, ST7, SLC8A3, APLP2, SPEN,
RAPGEF2, LARP1, CACNA1E, REV1, HBS1L, SPPL3, CADPS, UBE4B, HSP90AA1, LOC101929713, ATP2A2, RPTOR, LMTK2, MYO9A, PPM1L, SELENOT, ELP2, ADCY2, PPM1B, PAFAH1B1, SACS, RTN1, BICD1, VPS36, OPA1,
SRRM1, WWC2, RBM33, ZNF10, RIC8B, ZC3H14, GSTA4, EVI5, RPRD2, PIK3C3, UIMC1, ATG7, DMXL2, NUMB, GPATCH8, CAPZB, TMEM106B, DGKB, DYNC2I1, UMAD1, RASA1, NRDC, CNTNAP2, CNKSR2, TCAIM,
FTX, RCOR3, LMBRD1, EEF1A1, UCHL1, SUPT20H, CMSS1, FBXO42, PIK3CB, TFDP2, PPM1E, NFAT5, C11orf58, EVL, NCKAP1, ASIC2, INPP4A, FAM66A, CDH18, NETO2, PACS1, FAM168A, GRIA1, UQCC1, ATP9A,
TASOR2, ADD1, SPATA7, PPIP5K2, MARK3, NR4A2, RPS6KA3, ACAP2, ACBD6, ECPAS, MARCHF6, AMBRA1, UBR1, SECISBP2L, SPTBN1, MT-ND4, B3GALT1, MAP2K5, GNAL, PTPN9, GCC2, FBXL20, KDM1A, ICA1, CLU,
SND1, ZCCHC14, LYST, SMURF1, HECW2, USP32, CCDC66, ATP1B1, PSAP, KIAA0825, TAX1BP1, LOC100507291, PHIP, ARHGEF12, INVS, CEP290, TLK1, PURG, MAP4K3, AFF4, SUZ12, ELP3, NPIPB4, FZD3, MYO6,
NSD2, NFIX, CUL5, JAK1, PRDM2, TRIP12, DENND5B, WDR33, RAD50, ACYP2, HYCC2, EXOC1, ZC3H12B, HGSNAT, PKP4, NNT, UBE2H, SPIRE1, PRICKLE2, VAPA, RALGPS1, HIPK3, TNKS2, KAT6B, TFG,
UBE3D, ADK, ZCCHC7, RAB3C, SEC62, PPP2R5E, CNTN4, ERC1, CLOCK, TTC8, TBC1D15, PDE3B, AUH, FXR1, OSBPL6, RIC3, MAPK14, JAK2, CNTN5, HSD17B4, FBXL5, MTR, NAP1L1, ARID4B, SESN1,
KIAA0232, MYEF2, ATP1B2, CBFA2T2, SEPTIN7, MT-CO2, CASD1, LINC00674, EML6, SLC38A2, SMARCAD1, YTHDC2, SIL1, MICU2, PCM1, RNGTT, STRBP
